# substance-related disorder

Organism: Rattus norvegicus
Source: Alliance of Genome Resources disease annotations
Further genes annotated only to more specific terms: 635
Evidence codes: IDA direct assay; IEA electronic annotation; IEP expression pattern; IMP mutant phenotype

A disease of mental health involving the abuse or dependence on a substance that is ingested in order to produce a high, alter one's senses, or otherwise affect functioning.

Associated genes (106):
- Mir21 (microRNA 21): marker via orthology, IEA based on MIR21 (Hsa)
- Ache (acetylcholinesterase): marker, IEP PMID:37402853
- Slc18a2 (solute carrier family 18 member A2): marker, IEP PMID:17683483
- Gpx1 (glutathione peroxidase 1): marker, IEP PMID:25864381
- Snca (synuclein alpha): marker via orthology, IEA based on SNCA (Hsa)
- Casp3 (caspase 3): marker, IEP PMID:23102656
- Cyp2e1 (cytochrome P450, family 2, subfamily e, polypeptide 1): implicated via orthology, IEA based on CYP2E1 (Hsa) | marker, IEP PMID:22545783; IEP PMID:23413777; IEP PMID:29404485
- Gabra3 (gamma-aminobutyric acid type A receptor subunit alpha 3): marker, IEP PMID:23413777
- Mecp2 (methyl CpG binding protein 2): implicated, IMP PMID:20711185 | marker, IEP PMID:30737481
- Htr2c (5-hydroxytryptamine receptor 2C): implicated, IMP PMID:16474401
- Kcnu1 (potassium calcium-activated channel subfamily U member 1): implicated via orthology, IEA based on slo (Dme)
- Gabra2 (gamma-aminobutyric acid type A receptor subunit alpha 2): marker, IEP PMID:23413777
- Hmgb1 (high mobility group box 1): marker, IEP PMID:37402853
- Kcnma1 (potassium calcium-activated channel subfamily M alpha 1): implicated via orthology, IEA based on slo (Dme)
- Il18 (interleukin 18): marker, IEP PMID:29260441
- Ccl2 (C-C motif chemokine ligand 2): marker, IEP PMID:23867237; IEP PMID:37402853
- Ntf3 (neurotrophin 3): marker, IEP PMID:18652597
- Cfl1 (cofilin 1): marker, IEP PMID:27018876
- Tlr4 (toll-like receptor 4): marker, IEP PMID:30737481
- Fn1 (fibronectin 1): marker, IEP PMID:23867237
- Oprk1 (opioid receptor, kappa 1): marker, IEP PMID:33671048 | implicated, IDA PMID:20962231
- Crhr1 (corticotropin releasing hormone receptor 1): marker, IEP PMID:11045867; IEP PMID:12576179
- Csf1r (colony stimulating factor 1 receptor): marker, IEP PMID:30737481
- mt-Co2 (cytochrome c oxidase II, mitochondrial): marker, IEP PMID:23867237
- Faslg (Fas ligand): implicated, IDA PMID:15644446
- Drd4 (dopamine receptor D4): implicated via orthology, IEA based on DRD4 (Hsa) | marker, IEP PMID:23413777
- Npsr1 (neuropeptide S receptor 1): marker, IEP PMID:19860802 | implicated, IMP PMID:22982682
- Tnf (tumor necrosis factor): marker, IEP PMID:23867237; IEP PMID:29458194; IEP PMID:30737481
- Disc1 (DISC1 scaffold protein): marker via orthology, IEA based on DISC1 (Hsa)
- Galr1 (galanin receptor 1): implicated via orthology, IEA based on GALR1 (Hsa)
- Drd3 (dopamine receptor D3): marker, IEP PMID:23413777
- Bdnf (brain-derived neurotrophic factor): implicated, IMP PMID:23583595; IMP (Bdnf<em1Sage>) PMID:23583595 | marker, IEP PMID:10837897; IEP PMID:14604765; IEP PMID:23588198; 2 more
- Ntrk2 (neurotrophic receptor tyrosine kinase 2): marker, IEP PMID:15188276; IEP PMID:15188277; IEP PMID:33671048
- Chrna7 (cholinergic receptor nicotinic alpha 7 subunit): marker, IEP PMID:37402853
- Drd2 (dopamine receptor D2): implicated, IDA PMID:18284941; IDA PMID:28300818 | marker, IEP PMID:23413777
- Aqp4 (aquaporin 4): marker, IEP PMID:23102656
- Il6 (interleukin 6): marker, IEP PMID:29260441; IEP PMID:29458194; IEP PMID:30737481
- Slc23a2 (solute carrier family 23 member 2): marker, IEP PMID:27085842
- Aldh2 (aldehyde dehydrogenase 2 family member): implicated via orthology, IEA based on ALDH2 (Hsa)
- Prmt6 (protein arginine methyltransferase 6): marker, IEP PMID:27506785
- Grm2 (glutamate metabotropic receptor 2): marker, IEP PMID:23413777 | implicated, IMP PMID:28700935; IMP (Grm2<em1>) PMID:28700935
- Gabra1 (gamma-aminobutyric acid type A receptor subunit alpha 1): marker, IEP PMID:23413777
- Tph2 (tryptophan hydroxylase 2): implicated via orthology, IEA based on TPH2 (Hsa)
- Jun (Jun proto-oncogene, AP-1 transcription factor subunit): marker, IEP PMID:9731567
- Hdac1 (histone deacetylase 1): marker, IEP PMID:30737481
- Pla2g6 (phospholipase A2 group VI): marker, IEP PMID:23102656
- Lhx8 (LIM homeobox 8): marker, IEP PMID:37402853
- Grm5 (glutamate metabotropic receptor 5): marker, IEP PMID:23413777
- Ngf (nerve growth factor): marker via orthology, IEA based on NGF (Hsa) | marker, IEP PMID:10837897; IEP PMID:14604765; IEP PMID:18652597; 1 more
- Mir125a (microRNA 125a): marker, IEP PMID:27085842
- Pnoc (prepronociceptin): implicated, IMP PMID:12818717; IMP PMID:21223310 | marker, IEP PMID:33671048
- Mir223 (microRNA 223): marker via orthology, IEA based on MIR223 (Hsa)
- Egr1 (early growth response 1): marker, IEP PMID:21309948; IEP PMID:25309368
- Nr3c1 (nuclear receptor subfamily 3, group C, member 1): implicated, IMP PMID:22500955 | implicated via orthology, IEA based on NR3C1 (Hsa)
- Sncg (synuclein, gamma): implicated, IMP PMID:20579003
- Crhbp (corticotropin releasing hormone binding protein): implicated via orthology, IEA based on CRHBP (Hsa)
- Grk5 (G protein-coupled receptor kinase 5): marker via orthology, IEA based on GRK5 (Hsa)
- Drd1 (dopamine receptor D1): marker, IEP PMID:23413777
- Ca3 (carbonic anhydrase 3): marker, IEP PMID:22545783
- Grk2 (G protein-coupled receptor kinase 2): marker via orthology, IEA based on GRK2 (Hsa)
- Slc6a4 (solute carrier family 6 member 4): implicated via orthology, IEA based on SLC6A4 (Hsa)
- Ntrk1 (neurotrophic receptor tyrosine kinase 1): marker, IEP PMID:15188276; IEP PMID:15188277
- Rest (RE1-silencing transcription factor): marker, IEP PMID:37402853
- Gabra6 (gamma-aminobutyric acid type A receptor subunit alpha6): marker, IEP PMID:23413777
- Slc18a3 (solute carrier family 18 member A3): marker, IEP PMID:37402853
- Abat (4-aminobutyrate aminotransferase): implicated, IMP PMID:22128851
- Pten (phosphatase and tensin homolog): implicated, IMP PMID:16474401
- Nps (neuropeptide S): implicated, IDA PMID:19860802
- Htr3b (5-hydroxytryptamine receptor 3B): implicated via orthology, IEA based on HTR3B (Hsa)
- Slc7a11 (solute carrier family 7 member 11): implicated, IDA PMID:25619881
- Ngfr (nerve growth factor receptor): marker, IEP PMID:15188276; IEP PMID:15188277; IEP PMID:37402853
- Parp1 (poly (ADP-ribose) polymerase 1): marker, IEP PMID:23102656
- Slc2a1 (solute carrier family 2 member 1): implicated, IDA PMID:26821293
- Myd88 (MYD88, innate immune signal transduction adaptor): marker, IEP PMID:23867237
- Oprl1 (opioid related nociceptin receptor 1): implicated via orthology, IEA based on OPRL1 (Hsa) | marker, IEP PMID:33671048
- Pomc (proopiomelanocortin): marker via orthology, IEA based on POMC (Hsa) | marker, IEP PMID:8977428; IEP PMID:11045867; IEP PMID:23792540
- Per2 (period circadian regulator 2): marker via orthology, IEA based on PER2 (Hsa)
- Fos (Fos proto-oncogene, AP-1 transcription factor subunit): marker, IEP PMID:12351928; IEP PMID:14741756; IEP PMID:22074881; 3 more
- Nr3c2 (nuclear receptor subfamily 3, group C, member 2): implicated via orthology, IEA based on NR3C2 (Hsa)
- Avp (arginine vasopressin): implicated via orthology, IEA based on AVP (Hsa)
- Crh (corticotropin releasing hormone): marker, IEP PMID:12782395; IEP PMID:33671048; IEP PMID:8977428
- Pla2g4a (phospholipase A2 group 4A): marker, IEP PMID:23102656
- Nfkbia (NFKB inhibitor alpha): marker, IEP PMID:29458194
- Gsk3b (glycogen synthase kinase 3 beta): implicated, IMP PMID:30188517
- Cdh13 (cadherin 13): implicated, IMP PMID:28387990; IMP (Cdh13<em1Mcwi>) PMID:28387990
- Mir146a (microRNA 146a): marker via orthology, IEA based on MIR146A (Hsa)
- Ntrk3 (neurotrophic receptor tyrosine kinase 3): marker, IEP PMID:15188276; IEP PMID:15188277
- Sirt1 (sirtuin 1): marker, IEP PMID:24416161; IEP PMID:30737481
- Ppa2 (inorganic pyrophosphatase 2): implicated via orthology, IEA based on PPA2 (Hsa)
- Il1b (interleukin 1 beta): marker, IEP PMID:29458194; IEP PMID:37402853
- Pdyn (prodynorphin): implicated via orthology, IEA based on PDYN (Hsa) | implicated, IMP PMID:24816773 | marker, IEP PMID:33671048; IEP PMID:8840025
- Chat (choline O-acetyltransferase): marker, IEP PMID:37402853
- Gpx3 (glutathione peroxidase 3): marker, IEP PMID:25864381
- Gdnf (glial cell derived neurotrophic factor): marker, IEP PMID:23588198 | implicated, IMP PMID:23298382
- Cd4 (Cd4 molecule): marker, IEP PMID:8214423; IEP PMID:9744851
- Ehmt2 (euchromatic histone lysine methyltransferase 2): marker, IEP PMID:37402853
- Grk3 (G protein-coupled receptor kinase 3): marker via orthology, IEA based on GRK3 (Hsa)
- Faah (fatty acid amide hydrolase): implicated via orthology, IEA based on FAAH (Hsa)
- Cybb (cytochrome b-245 beta chain): marker, IEP PMID:23867237
- Adh1c (alcohol dehydrogenase 1C (class I), gamma polypeptide): marker, IEP PMID:23413777
- Gpx4 (glutathione peroxidase 4): marker, IEP PMID:25864381
- Casp8 (caspase 8): marker, IEP PMID:30118883
- Ntsr2 (neurotensin receptor 2): marker, IEP PMID:32623746
- Rela (RELA proto-oncogene, NF-kB subunit): marker, IEP PMID:29260441
- Adh4 (alcohol dehydrogenase 4 (class II), pi polypeptide): marker, IEP PMID:23413777
- S100b (S100 calcium binding protein B): marker, IEP PMID:23867237

Identifier: DOID:303
Synonyms: organic mental disorders, substance induced; PSAB; substance-related disorders; substance use disorder; substance use disorders
Parent terms: is a disease of mental health; is a Chemically-Induced Disorders
Child terms with annotated genes: withdrawal disorder (104); substance abuse (393); substance-induced psychosis (86); Alcohol-Related Disorders (594); Narcotic-Related Disorders (111); Cocaine-Related Disorders (93); neonatal abstinence syndrome (12); substance dependence (283)
